Gene list: cardiac muscle cell membrane repolarization
Species: Homo sapiens
Database: Harmonizome dataset GO Biological Process Annotations 2023
Link: http://amigo.geneontology.org/amigo/term/GO_0099622
Set type: biological process
Association: gene-biological process associations from curated gene annotations
Measurement: association by literature curation

Genes (11):
- ATP1B1 (ATPase Na+/K+ transporting subunit beta 1)
- KCNJ5 (potassium inwardly rectifying channel subfamily J member 5)
- KCNJ2 (potassium inwardly rectifying channel subfamily J member 2)
- KCND3 (potassium voltage-gated channel subfamily D member 3)
- KCNE1 (potassium voltage-gated channel subfamily E regulatory subunit 1)
- KCNQ1 (potassium voltage-gated channel subfamily Q member 1)
- KCNJ3 (potassium inwardly rectifying channel subfamily J member 3)
- KCNIP2 (potassium voltage-gated channel interacting protein 2)
- YWHAE (tyrosine 3-monooxygenase/tryptophan 5-monooxygenase activation protein epsilon)
- ATP1A1 (ATPase Na+/K+ transporting subunit alpha 1)
- KCNH2 (potassium voltage-gated channel subfamily H member 2)
